# Abnormal Cartilage Morphology MP:0000163

Organism: Mus musculus
Source: Enrichr library MGI Mammalian Phenotype Level 4 2024
Set type: genes associated with a phenotype
Resource: http://www.informatics.jax.org/

Genes (44):
Ank, Prrx1, Fbn1, Pitx1, Col10a1, Nppc, Tnfsf11, Shh, Otx1, Col2a1, Ror2, Ccp110, Tacc3, Csgalnact1, Runx2, Ext2, Sik3, Arsb, Ednrb, Foxc2, Fosl2, Igf2bp1, Foxc1, Cant1, Errfi1,
Hspg2, Galns, Ctsl, Cacna1s, Mmp14, Nkx3-2, Chst11, Slc10a7, Nid2, Smad3, Atp7a, Mir455, Gdf5, Flvcr1, Bmper, Rpl10a, Rb1, Ccn2, Comp
